Organism: Mus musculus
Source: CellMarker 2.0
Tissue: Fetal kidney
Condition: normal

Marker genes (6):
- Hnf1b (HNF1 homeobox B): experiment (PMID 30789893)
- Irx2 (Iroquois homeobox 2): experiment (PMID 30789893)
- Irx3 (Iroquois related homeobox 3): experiment (PMID 30789893)
- Pou3f3 (POU domain, class 3, transcription factor 3): experiment (PMID 30789893)
- Sim2 (single-minded family bHLH transcription factor 2): experiment (PMID 30789893)
- Sox9 (SRY (sex determining region Y)-box 9): experiment (PMID 30789893)

Cell type: Medial and distal segment cell, Fetal kidney
Papers: Single-cell transcriptomics reveals gene expression dynamics of human fetal kidney development. PLoS biology 2019 (PMID 30789893)
